Organism: Drosophila melanogaster
Source: TFLink, small- and large-scale evidence

Targets (50):
Cnx99A, l(3)neo38, Ank2-RH, RasGAP1, MFS18, cue, CG34376, numb, Got2, CG32377-RA, CG11655, Spn-RA, tzn, CG2017, Psa-RA, Fmo-2, CG5757, p, Pgk, eIF2Bbeta, aph-1, wech, prage, Ugalt, CG6178,
Sesn, Psa-RC, Asator, p38a, par-6, CG12499, lolal, Psa, Mtap, for, CG31075, CT19744, org-1, CG3698, aop, CG8036, Snx21, insb, pum, Spn, Got2-RA, mip130, CG34288, pes, Ank2

Transcription factor: Dmel\CG10274 (uncharacterized protein)
